Organism: Homo sapiens
Source: miEAA, miRTarBase mature

microRNAs (3):
hsa-miR-124-3p hsa-miR-26b-5p hsa-miR-335-5p

microRNA set: GDF10
